ankyrin-1 complex
Rattus norvegicus, Gene Ontology annotations

A complex composed of ANK1, RHCE, RHAG, SLC4A1, EPB42, GYPA, GYPB and AQP1, that functions in the stability and shape of the erythrocyte membrane in human.

Identifier: GO:0170014
Synonyms: ankyrin complex; erythrocyte ankyrin-1 complex
Parent terms: is a membrane protein complex
Aspect: cellular component
Evidence codes: IEA electronic annotation; ISO sequence orthology; ISS sequence or structural similarity

Genes annotated directly (3):
- Aqp1 (aquaporin 1): part of, ISS; ISO
- Ank1 (ankyrin 1): part of, IEA; ISO
- Slc4a1 (solute carrier family 4 member 1 (Diego blood group)): part of, ISS; ISO

Genes annotated directly: part of, ISO (4):
Rhd Epb42 Gypa Rhag
